# branch retinal artery occlusion

Organism: Homo sapiens
Source: Harmonizome dataset DISEASES Text-mining Gene-Disease Association Evidence Scores
Set type: disease
Association: gene-disease associations from automated text-mining of biomedical literature
Measurement: association by text-mining

Genes (14):
PSD, F5, PROS1, ERG, ROM1, TPT1, FOXO4, PNMA2, MPIG6B, MTHFR, F8, F3, APOH, F2
